# very long-chain fatty acid biosynthetic process

Organism: Homo sapiens
Source: Harmonizome dataset GO Biological Process Annotations 2023
Set type: biological process
Association: gene-biological process associations from curated gene annotations
Measurement: association by literature curation

The chemical reactions and pathways resulting in the formation of a fatty acid which has a chain length greater than C22. (Gene Ontology, GO_0042761)

Genes (13):
HACD4, ELOVL1, TECRL, HACD2, ELOVL2, ELOVL7, ELOVL6, HACD1, HACD3, ELOVL4, ELOVL5, TECR, ELOVL3

Link: http://amigo.geneontology.org/amigo/term/GO_0042761
